# CCUUGGC

Organism: Rattus norvegicus
Source: miEAA, miRBase Seed family mature

microRNAs (1):
- rno-miR-212-5p
